Set: Brachydactyly dwarfism mental retardation
Species: Homo sapiens
Database: Enrichr library Rare Diseases AutoRIF Gene Lists
Set type: genes associated with a disease
Resource: https://amp.pharm.mssm.edu/geneshot/

Genes (13):
CENPL DNM3 EXOSC2 EXOSC3 EXOSC8 FBN1 FGD1 FLII GNAS PTDSS1 PTH RBBP8 SMS
